negative regulation of L-glutamine biosynthetic process
Gallus gallus, Gene Ontology annotations

Any process that stops, prevents or reduces the frequency, rate or extent of L-glutamine biosynthesis.

Identifier: GO:0062133
Parent terms: is a negative regulation of small molecule metabolic process; is a regulation of L-glutamine biosynthetic process; is a negative regulation of amino acid biosynthetic process
Regulates: negatively regulates L-glutamine biosynthetic process
Aspect: biological process
Evidence codes: IEA electronic annotation

Genes annotated directly (1):
- GLS2 (glutaminase 2): involved in, IEA
